# MKX human tf ARCHS4 coexpression

Organism: Homo sapiens
Source: Enrichr library ARCHS4 TFs Coexp
Set type: genes whose expression correlates most with the named gene across public RNA-seq samples
Resource: http://amp.pharm.mssm.edu/archs4

Genes (298):
AMOTL2 TWIST2 CEMIP ITPRID2 MEGF6 LIMA1 ARHGAP23 PSG4 PDCD1LG2 TPM4 AFAP1 HEG1 ALPK2 SH2D4A OSMR BDNF COL8A2 RP11-163O19.8 GREM1 BMP1 SERPINE2 WNT2 CNTNAP1 PRNP WNT5B
SHOX2 TNFRSF11B COL16A1 TRAM1 NIBAN2 PXDN LAMA4 DSEL ADAMTS2 ADM RRAS TAGLN TMEM119 CITED2 CALU GAS6 TPRKBP1 LAMC1 RAB23 CALD1 SGCD ITGA11 CCDC80 THBS2 PTPRK
PHLDB2 AC090094.1 EMILIN1 FKBP10 LAMB2 CTSK MME CLMP SH3BP4 SPARC SSC5D ASPH DDR2 PXDC1 PRRX2 ITGB1 CDC50A KRT34 FBLN1 SH3PXD2A MARVELD1 ADAM9 ZHX3 MGARP SLC38A11
SLC9D1 NTN4 CCN2 SNX18 KITLG CYTH3 LRP1 RCN1 PCOLCE NID1 STC2 TPM2 GPR176 B3GNT9 HOXA13 SLIT3 RCN3 ADAMTS1 CAVIN1 MARCHF4 TBX3 FZD2 PODN NFATC4 ZCCHC24
COL1A1 C1S PALM2AKAP2 ODAD2 MXRA5 CTNNA1 ICMT LAMA2 TWIST1 GPC1 SERPINH1 PRRX1 AC004231.7 AEBP1 KDELR2 CHRM2 SULF1 COL12A1 MYL9 GCC2 ITGBL1 COL5A1 COL6A3 TRNP1 PDE1C
SOCS5 PCDHGA12 PDGFRB DAB2 IGFBP5 LPAR1 HOXA11 SEMA3C TMEM47 COPZ2 SSTR1 SEC61A1 SNX33 ACKR4 IRAG1 LOXL2 MMP2 POGLUT3 COL1A2 RASSF8 THY1 LMO7 SYPL2 C12orf75 RECK
PKD2 HDLBP PCDH18 TIMP2 CNOT12 COL7A1 EFEMP2 EXT2 SEPTIN11 VASN DKK1 SLC2A10 RARG FRMD6 NDST1 CD109 ANTXR1 FGF2 FKBP9 KANK2 RAI14 CKAP4 OSR2 DKK3 TRAM2
MXRA8 MFGE8 CCN1 WNT5A CD151 PTK7 RAB11FIP5 CD81 ELN FBLN2 KIRREL1 PSG5 P3H3 COL6A1 TSPAN4 GAS1 FLNA HTRA1 ALDH1L2 CUL4B MRGPRF CRTAP ADGRA2 CYBRD1 GNG12
CTIF IGFBP3 COL15A1 NECTIN3 MRC2 RAD23B MASP1 CAV1 EVA1B KDELR3 EHD2 COL8A1 CDH11 KCTD9 CPZ LGALS1 THBS1 PAMR1 CCND1 C1R GRAMD2B SEC24D NEK7 MOXD1 SCARF2
FBLN5 ATP2B4 NID2 EHD3 GALNT5 TEAD1 TRHDE LMNA MTCYBP16 YAP1 GLT8D2 AHRR PCDHGB5 DRAM1 COL6A2 ADAM33 IGFBP4 IKBIP MICA MTCL1 MYLK ARHGEF17 FAM114A1 PARVA TWSG1
GLIS1 CPXM2 COL5A2 FN1 ATP8B2 FBN1 IGFBP6 CREB3L1 ARHGAP29 USP53 DAAM2 SETD7 ATP10A SUCNR1 CLIC4 PRSS12 MYO1C TMTC1 TBX5 IL6ST LOX CAV2 PLOD1 MSRB3 COLEC12
CRIM1 SVEP1 VEGFC TGFB1I1 MMP3 TNS3 LAYN CD248 SLC38A2 LOXL1 SEPTIN10 BAG2 FERMT2 FAT1 SEMA5A SYDE1 EVC EXT1 CERCAM GPX8 ANGPTL2 FSTL1 MYOF
